# hepatocellular clear cell carcinoma

Organism: Xenopus laevis
Source: Alliance of Genome Resources disease annotations
Evidence codes: IEA electronic annotation

Associated genes (9):
- idh1.L (isocitrate dehydrogenase 1 (NADP+) L homeolog): implicated via orthology, IEA based on IDH1 (Hsa)
- lep.L (leptin L homeolog): marker via orthology, IEA based on LEP (Hsa)
- tert.L (telomerase reverse transcriptase L homeolog): marker via orthology, IEA based on TERT (Hsa)
- lepr.S (leptin receptor S homeolog): marker via orthology, IEA based on LEPR (Hsa)
- idh2.S (isocitrate dehydrogenase 2 (NADP+), mitochondrial S homeolog): implicated via orthology, IEA based on IDH2 (Hsa)
- idh2.L (isocitrate dehydrogenase 2 (NADP+), mitochondrial L homeolog): implicated via orthology, IEA based on IDH2 (Hsa)
- lep.S (leptin S homeolog): marker via orthology, IEA based on LEP (Hsa)
- lepr.L (leptin receptor L homeolog): marker via orthology, IEA based on LEPR (Hsa)
- idh1.S (isocitrate dehydrogenase 1 (NADP+) S homeolog): implicated via orthology, IEA based on IDH1 (Hsa)

Identifier: DOID:5016
Synonyms: clear cell carcinoma of the liver cells; hepatocellular carcinoma, clear cell type
Parent terms: is a hepatocellular carcinoma
